Organism: Xenopus laevis
Source: Gene Ontology annotations
Aspect: cellular component
Evidence codes: IEA electronic annotation

Genes annotated directly: part of, IEA (7):
jph1.L jph1.S jph2.L jph2.S jph3.L jph4.L jph4.S

GO term: junctional membrane complex
Complex formed in muscle cells between the membrane of the sarcoplasmic reticulum and invaginations of the plasma membrane (T-tubules).
Identifier: GO:0030314
Parent terms: is a protein-containing complex; part of sarcoplasm
